PMC9763427-41598 2022 24790 MOESM4 ESM.xlsx-Up cAMP And Down Antigest-Unnamed 6
Homo sapiens, Enrichr library Rummagene signatures

Study: PMC9763427
Set type: gene sets mined from supplementary tables of open-access papers
Resource: https://rummagene.com/

Labelled up (84):
- ABCG1 (ATP binding cassette subfamily G member 1)
- ACAT1 (acetyl-CoA acetyltransferase 1)
- ACO2 (aconitase 2)
- ADAMTS5 (ADAM metallopeptidase with thrombospondin type 1 motif 5)
- ADAR (adenosine deaminase RNA specific)
- ADGRA2 (adhesion G protein-coupled receptor A2)
- ADRA1B (adrenoceptor alpha 1B)
- ALDH18A1 (aldehyde dehydrogenase 18 family member A1)
- ATP6AP1 (ATPase H+ transporting accessory protein 1)
- ATP9A (ATPase phospholipid transporting 9A)
- AUTS2 (activator of transcription and developmental regulator AUTS2)
- CCN4 (cellular communication network factor 4)
- CD2BP2 (CD2 cytoplasmic tail binding protein 2)
- CDK16 (cyclin dependent kinase 16)
- CEP89 (centrosomal protein 89)
- CFDP1 (chromatin remodeling protein CFDP1)
- COX4I1 (cytochrome c oxidase subunit 4I1)
- CPNE7 (copine 7)
- DHDDS (dehydrodolichyl diphosphate synthase subunit)
- DISP1 (dispatched RND transporter family member 1)
- EDF1 (endothelial differentiation related factor 1)
- EEF1A1 (eukaryotic translation elongation factor 1 alpha 1)
- EEF1A1P5 (eukaryotic translation elongation factor 1 alpha 1 pseudogene 5)
- EEF1D (eukaryotic translation elongation factor 1 delta)
- EIF4B (eukaryotic translation initiation factor 4B)
- ELP3 (elongator acetyltransferase complex subunit 3)
- FNDC1 (fibronectin type III domain containing 1)
- GLI3 (GLI family zinc finger 3)
- GPCPD1 (glycerophosphocholine phosphodiesterase 1)
- GZF1 (GDNF inducible zinc finger protein 1)
- INSC (INSC spindle orientation adaptor protein)
- IRAK2 (interleukin 1 receptor associated kinase 2)
- KAT6B (lysine acetyltransferase 6B)
- MBTPS1 (membrane bound transcription factor peptidase, site 1)
- MCAM (melanoma cell adhesion molecule)
- MEGF6 (multiple EGF like domains 6)
- MLEC (malectin)
- MOGS (mannosyl-oligosaccharide glucosidase)
- MON1B (MON1 vesicular trafficking associated B)
- MYH10 (myosin heavy chain 10)
- MYLIP (myosin regulatory light chain interacting protein)
- NUCLEOLIN (nucleolin multifunctional protein)
- OLFML2A (olfactomedin like 2A)
- PAPOLG (poly(A) polymerase gamma)
- PARK7 (Parkinsonism associated deglycase)
- PARP1 (poly(ADP-ribose) polymerase 1)
- PDPN (podoplanin)
- PEG10 (paternally expressed 10)
- PKNOX2 (PBX/knotted 1 homeobox 2)
- PRMT5 (protein arginine methyltransferase 5)
- PRPF8 (pre-mRNA processing factor 8)
- PSENEN (presenilin enhancer, gamma-secretase subunit)
- RPL10A (ribosomal protein L10a)
- RPL12 (ribosomal protein L12)
- RPL13A (ribosomal protein L13a)
- RPL14 (ribosomal protein L14)
- RPL17 (ribosomal protein L17)
- RPL18 (ribosomal protein L18)
- RPL23 (ribosomal protein L23)
- RPL27 (ribosomal protein L27)
- RPL32 (ribosomal protein L32)
- RPL7 (ribosomal protein L7)
- RPS15A (ribosomal protein S15a)
- RPS24 (ribosomal protein S24)
- RPS4X (ribosomal protein S4 X-linked)
- RPS6 (ribosomal protein S6)
- SEC16A (SEC16 homolog A, endoplasmic reticulum export factor)
- SLC25A11 (solute carrier family 25 member 11)
- SMS (spermine synthase)
- SPG21 (SPG21 abhydrolase domain containing, maspardin)
- STT3A (STT3 oligosaccharyltransferase complex catalytic subunit A)
- SYVN1 (synoviolin 1)
- TBL1XR1 (TBL1X/Y related 1)
- TMA7 (translation machinery associated 7 homolog)
- TMA7B (translation machinery associated 7 homolog B)
- TMEM120B (transmembrane protein 120B)
- TMEM132E (transmembrane protein 132E)
- TMX2 (thioredoxin related transmembrane protein 2)
- TOM1L2 (target of myb1 like 2 membrane trafficking protein)
- TSHZ1 (teashirt zinc finger homeobox 1)
- TSHZ2 (teashirt zinc finger homeobox 2)
- UBB (ubiquitin B)
- ZHX2 (zinc fingers and homeoboxes 2)
- ZNF395 (zinc finger protein 395)
